Organism: Homo sapiens
Source: Harmonizome dataset GO Biological Process Annotations 2023
Set type: biological process
Association: gene-biological process associations from curated gene annotations
Measurement: association by literature curation

Genes (44):
ABCC1, ADRB2, AGER, APP, ATP1A3, CACNA1A, CACNA1B, CACNA2D1, CACNB1, CALCR, CASP4, CD36, CDK5, CHRNA7, EPHA4, FCGR2B, FPR2, FYN, GJA1, GRIN1, GRIN2A, GRM5, GSK3B, ICAM1, IGF1,
IGF1R, ITGA4, LGMN, LRP1, MMP12, MMP13, MMP2, MMP3, MMP9, NGFR, NTRK1, PRNP, PSEN1, RAMP3, SNX6, TLR4, TLR6, TREM2, VCAM1

Gene set: response to amyloid-beta
Link: http://amigo.geneontology.org/amigo/term/GO_1904645
